Disease: Thyroid Diseases
Species: Homo sapiens
Database: DisGeNET, all sources
UMLS: C0040128
Class: Disease or Syndrome

Score 0.3 or more (13):
- TSHR (thyroid stimulating hormone receptor)
- CCL2 (C-C motif chemokine ligand 2)
- KLF9 (KLF transcription factor 9)
- DIO2 (iodothyronine deiodinase 2)
- DIO1 (iodothyronine deiodinase 1)
- ID2 (inhibitor of DNA binding 2)
- ID3 (inhibitor of DNA binding 3)
- ITGB5 (integrin subunit beta 5)
- TBX3 (T-box transcription factor 3)
- TGOLN2 (trans-golgi network protein 2)
- GULP1 (GULP PTB domain containing engulfment adaptor 1)
- ZNF676 (zinc finger protein 676)
- CNST (consortin, connexin sorting protein)

Score 0.1 to 0.3 (5):
PTEN, CTLA4, SLC5A5, TG, TPO

Score below 0.1, mostly text-mined (212):
HT, SLC16A2, BRAF, RET, PTPN22, CALCA, SLC26A4, TNF, FOXP3, CD40, GH1, HLA-DRB1, IL4, IL13, IL17A, TNFRSF1A, VDR, DICER1, ABO, BCL2, CAT, CD52, CTSB, GAD2, HMGA1,
ICAM1, IFNG, IGF1, IL6, STAT3, NKX2-1, VEGFA, PAX8, NCOA4, TNFSF10, SH2B3, ZFAT, VAMAS6, MIR125A, ACR, PARP1, PARP4, AGA, AHSG, ALB, ALPI, ALPP, APC, AIRE, XIAP,
FASLG, AQP4, ATD, BAX, PTTG1IP, CAPZB, CD14, CD34, CD47, CISH, CCR5, CCR6, CTAG1B, CTSL, CYP1A1, CYP1A2, DMD, ERBB2, FOXE1, FOXO3, FOLH1, FOS, FOSB, FSHR, GABPA,
GAD1, LRRC32, GNB3, CXCR3, GPX4, GSTM1, GSTT1, GTF2H1, HFE, HLA-A, IAPP, IFNA1, IFNA13, IGFBP3, IL1B, IL2RA, IL15, IL16, CXCL10, INSL3, IRAK1, JUN, JUNB, JUND, KIT,
LGALS1, LGALS3, LRP2, LTA, EPCAM, MBL2, MECP2, CXCL9, MT1A, MT1B, MT1E, MT1F, MT1G, MT1H, MT1JP, MT1M, MT1L, MT1X, MTHFR, MTNR1A, MYO9B, NFE2L2, TNFRSF11B, SERPINE1, PDE4D,
ABCB1, PTCH1, PTGDS, PTGS2, REN, RXRB, S100A1, S100B, CCL5, CXCL12, SEL1L, SLC2A1, SNX2, SPTAN1, SSTR2, STAT4, STATH, TBXT, TRA, TERT, TFPI, TGFB1, THRA, TLR4, TNFRSF1B,
TP53, TRH, TNFSF4, UCP2, BEST1, XRCC3, XRCC5, TNDM, FOSL1, PDE8B, RNASET2, IL18RAP, IL18R1, INPP4B, NRP2, SQSTM1, SOCS3, CD83, MED12, VAV3, SLC19A2, TXNRD2, KHDRBS1, IKZF3, TBC1D9,
ICOSLG, SMUG1, NUP62, HIPK2, DROSHA, CD274, TBX21, NOX4, DCTN4, HSD17B7, GHRL, DUOX1, BANK1, UACA, CHDH, SELENOS, ZNF395, ALG1, SMOC2, SECISBP2, MAGT1, FCRL1, FCRL3, CYP2R1, RBM45,
CEP128, IL23R, SLC5A8, GLIS3, IL27, LINC01193, SERPINA13P, MIR34A, MIR499A, MT1IP, PSS, SKAP1-AS2
